# Vessel cell, Blood vessel

Organism: Homo sapiens
Source: CellMarker 2.0
Tissue: Blood vessel
Condition: normal

Marker genes (1):
- PECAM1 (platelet and endothelial cell adhesion molecule 1): reported as CD31; experiment (PMID 32929348)

Papers: LAMA4 upregulation is associated with high liver metastasis potential and poor survival outcome of Pancreatic Cancer. Theranostics 2020 (PMID 32929348)
